Relations of Homo sapiens PTGR3 in curated interaction databases, through Pathway Commons

PTGR3 interacts with APP (BioGRID) [PMID 21832049]; ATG101 (BioGRID) [PMID 33961781]; C2orf76 (BioGRID) [PMID 35831314]; CAT (IntAct/BioGRID) [PMID 29568061]; CCNB1 (IntAct/BioGRID) [PMID 28514442, 33961781]; CKS2 (IntAct/BioGRID) [PMID 28514442]; CLPP (BioGRID) [PMID 31056398, 32628020]; CYP24A1 (BioGRID) [PMID 33961781]; DBT (IntAct/BioGRID) [PMID 28514442, 33961781]; DPP9 (BioGRID) [PMID 33961781]; ECH1 (BioGRID) [PMID 26186194]; ELAVL1 (BioGRID) [PMID 19322201]; FGL1 (IntAct/BioGRID) [PMID 26186194, 28514442, 33961781]; HECTD1 (BioGRID) [PMID 33711283]; HMGCS1 (BioGRID) [PMID 19953087]; JMY (BioGRID) [PMID 33961781]; LNX1 (BioGRID) [PMID 22087225]; MAD1L1 (IntAct/BioGRID) [PMID 28514442, 33961781]; MRPL21 (BioGRID) [PMID 33961781]; NEDD4L (BioGRID) [PMID 19953087]; NHERF2 (BioGRID) [PMID 33961781]; NR2C2 (BioGRID) [PMID 30463901]; PEX5 (BioGRID) [PMID 22002062, 30378028]; PLEKHA4 (BioGRID) [PMID 31091453]; RBKS (BioGRID) [PMID 26186194, 33961781].
PTGR3 interacts with TRAPPC10 (IntAct/BioGRID) [PMID 28514442, 33961781]; TRAPPC14 (IntAct/BioGRID) [PMID 28514442, 33961781]; TRAPPC4 (BioGRID) [PMID 33961781]; TRAPPC5 (BioGRID) [PMID 33961781]; TRAPPC9 (BioGRID) [PMID 33961781]; TRIM67 (BioGRID) [PMID 36215168].